# nasopharyngitis

Organism: Rattus norvegicus
Source: Alliance of Genome Resources disease annotations
Evidence codes: IEA electronic annotation

A nasopharyngeal disease which involves inflammation of the nasal passages and upper part of the pharynx.

Associated genes (1):
- Ptch1 (patched 1): marker via orthology, IEA based on PTCH1 (Hsa)

Identifier: DOID:10460
Synonyms: chronic nasopharyngitis; nasopharyngitides
Parent terms: is a pharyngitis; is a nasopharyngeal disease
